# CXXC1 (CXXC finger protein 1)

Organism: Homo sapiens
Source: ChEA3 tissue library, all tissues
Content: genes co-expressed with the factor in samples of this tissue

Co-expressed genes (300):
TMEM259, BOP1, DCAF15, ANAPC2, NCAPH2, TRABD, RHOT2, CLASRP, TYK2, JADE2, PPP6R1, DNM2, PPP1R12C, XAB2, BCL7B, CENPT, SNRNP70, HDAC10, REXO1, ABHD17AP1, PSMD3, GRK2, LENG8, CDC37, LRRC14,
LRCH4, RAVER1, CSNK1G2, PREB, AP5Z1, GAK, TRAPPC14, SIPA1, MTHFD1L, TAF1C, ARHGEF1, ARHGAP4, ACY3, DPP7, CNOT3, SH2B1, ZNF768, FBRS, ZMIZ2, RNF44, SART1, TAFAZZIN, EML3, NOP53, TUBGCP3,
RBM42, SGSM3, SF1, PRMT2IP, SF3A2, RP11-195F19.29, SYMPK, CLCN7, ATP6V1E2, USP19, CYBA, POLRMT, MAN2C1, PARP10, CSK, STAT6, ARHGAP45, SBF1, TMC6, TNFRSF14, ATXN2L, PLGRKT, ATP13A1, U2AF2, CARMIL2,
TCIRG1, SLC38A10, TTC7A, SUN2, MIB2, INO80E, RAB35, DGKZ, DENND4B, ABHD17A, NDOR1, AKAP8L, SMIM2, OGFR, PTPN6, NUP210, TRMT1, CTDSP1, MYO9B, ARHGEF18, MOGS, KLF16, VPS51, P4HB, ZNF707,
POLD1, CAPN15, SUPT5H, ASIC4, UBTF, CIC, INTS1, CCAR2, SRRT, GRK6, FAM193B, ACIN1, RALY, TEPSIN, MAP3K11, ZNF865, SHKBP1, CRTC2, RASAL3, ENGASE, PFKL, PHRF1, RAB11B, IRF3, CPSF1,
ARAF, ARFGAP1, FASTK, SKIC2, SYVN1, GTF2H4, NCLN, RIN3, AMPD2, CCDC22, UPF1, MAGEA12, SH3BP1, WDR6, PPAN, LMF2, RTCB, HSF1, PPP4C, HGS, HLA-A, GNAI2, MINK1, AKAP17A, NUCB1,
MYO1G, LIMD2, DDX54, PKN1, USF2, SEPTIN9, ERO1A, MLLT6, RARA, FPGS, SMG5, MBD3, WDR81, CYTH1, FBXL6, SLC25A6, NBEAL2, MAP3K3, UNC13D, PNPLA6, PPAN-P2RY11, MAPK8IP3, PTBP1, STXBP2, CORO1A,
KCNAB2, CTDP1, WASH2P, GBA2, GPT, KMT2B, TMC8, DHX34, PPP6R2, SBNO2, NELFB, KEAP1, TRIM28, ARHGEF2, PTK2B, CABIN1, TBC1D10C, SCAF1, PLD2, GMIP, AP1B1, PILRB, CHERP, ATP2A3, PRR12,
MED25, NEURL4, TAOK2, C16orf86, SLC66A2, RPS6KA1, ABCA7, MCM5, FBXW5, ARL6IP4, ARAP1, FNDC11, SELENOO, FAAP100, GNGT2, GNB2, EEF1D, AUP1, CORO7, LDB1, TNK2, ARRDC1, PPP1R9B, CMTR1, FMNL1,
REPIN1, EFHD2, STRN4, PRKCSH, UNC93B1, AP1G2, HDAC7, KAT2A, RNF126, ILF3, DUS3L, PRRC2A, CLPTM1, TGFB1, GHDC, PTGES2, RASGRP2, CYBC1, PLCB2, GPN2, ZNF316, RAB5C, RPL28, LIG1, ZC3H3,
ZSWIM8, DUS1L, STUB1, ZNF628, SDF4, TUBGCP6, MGAT1, RUSF1, LGALS9, PPM1M, AZIN2, ARHGAP30, CCDC88B, ATXN7L3, FAM53B, DOK3, CARM1, INPPL1, MYBBP1A, KDM5C, PRPF19, IFRD2, HNRNPUL1, HNRNPL, SLC16A5,
SRRM2, MAP4K1, RANGAP1, AMDHD2, LAPTM5, CUL9, SLX1A, KLF13, TWF2, PIK3CD, RRP1, EHBP1L1, TLE5, PARVG, NRROS, FUS, ELL, SLC8B1, PITPNM1, PPP5C, ZNF598, SMARCD2, RP11-514P8.6, SMPD4, BTBD2
